microRNA set: GO0071396 cellular response to lipid
Species: Rattus norvegicus
Database: miEAA, miRWalk GO mature

microRNAs (1):
rno-miR-132-3p
